Organism: Homo sapiens
Source: Enrichr library BioPlex 2017
Set type: proteins that physically interact with the named protein or belong to its complex
Resource: http://bioplex.hms.harvard.edu/

Genes (11):
EPHA4, GPD2, UQCRH, SPG7, PI4K2B, ZFPL1, NDUFB5, ABHD14A, LETMD1, PCBP3, GNPAT

Gene set: HDAC10
